Gene list: dicarboxylic acid metabolic process (GO:0043648)
Species: Drosophila melanogaster
Database: FlyEnrichr library GO Biological Process 2018
Set type: genes annotated to a Gene Ontology biological process

Genes (15):
- CG5412 (uncharacterized protein)
- CG7848 (uncharacterized protein)
- CG8132 (uncharacterized protein)
- Dhfr (Dihydrofolate reductase)
- Fum1 (Fumarase 1)
- Gdh (Glutamate dehydrogenase)
- Got1 (Glutamate oxaloacetate transaminase 1)
- Got2 (Glutamate oxaloacetate transaminase 2)
- Mdh1 (Malate dehydrogenase 1)
- Men (Malic enzyme)
- Men-b (Malic enzyme b)
- Menl-1 (Malic enzyme like-1)
- Menl-2 (Malic enzyme like-2)
- Nmdmc (NAD-dependent methylenetetrahydrofolate dehydrogenase)
- Sdhaf3 (Succinate dehydrogenase assembly factor 3)
